Organism: Homo sapiens
Source: Harmonizome dataset CTD Gene-Chemical Interactions
Set type: chemical
Association: gene-chemical associations by manual literature curation
Measurement: association by literature curation

Genes (27):
- ABCB1 (ATP binding cassette subfamily B member 1)
- ABCB11 (ATP binding cassette subfamily B member 11)
- ABCC2 (ATP binding cassette subfamily C member 2)
- ABCC3 (ATP binding cassette subfamily C member 3)
- APOE (apolipoprotein E)
- CCL11 (C-C motif chemokine ligand 11)
- CCL17 (C-C motif chemokine ligand 17)
- CCL22 (C-C motif chemokine ligand 22)
- CCL3 (C-C motif chemokine ligand 3)
- CCL5 (C-C motif chemokine ligand 5)
- CKM (creatine kinase, M-type)
- GUSB (glucuronidase beta)
- HRH1 (histamine receptor H1)
- ICAM1 (intercellular adhesion molecule 1)
- IL1A (interleukin 1 alpha)
- IL6 (interleukin 6)
- KCNH2 (potassium voltage-gated channel subfamily H member 2)
- MMP2 (matrix metallopeptidase 2)
- MMP9 (matrix metallopeptidase 9)
- NFKB1 (nuclear factor kappa B subunit 1)
- NR1I2 (nuclear receptor subfamily 1 group I member 2)
- RELA (RELA proto-oncogene, NF-kB subunit)
- SLCO1B1 (solute carrier organic anion transporter family member 1B1)
- SLCO1B3 (solute carrier organic anion transporter family member 1B3)
- TIMP1 (TIMP metallopeptidase inhibitor 1)
- TIMP2 (TIMP metallopeptidase inhibitor 2)
- TNF (tumor necrosis factor)

Set: fexofenadine
A piperidine-based anti-histamine compound. (Chemical Entities of Biological Interest Ontology, CHEBI_5050)
Link: http://ctdbase.org/detail.go?type=chem&acc=C093230
